Isobutyryl-CoA Dehydrogenase Deficiency
Rattus norvegicus, Rat Genome Database disease ontology annotations

Identifier: DOID:9004345
Synonyms: ACAD8 deficiency; Acyl-CoA dehydrogenase family, member 8, deficiency of; deficiency of isobutyryl-CoA dehydrogenase; IBDD; IBD DEFICIENCY; isobutyryl-coenzyme A dehydrogenase deficiency
Parent terms: is a amino acid metabolic disorder
Evidence codes: ISO sequence orthology

Genes annotated directly (1):
- Acad8 (acyl-CoA dehydrogenase family, member 8): ISO from CTD; ISO from OMIM; ISO from ClinVar PMID:12359132
